Set: Heme
Organism: Homo sapiens
Source: Harmonizome dataset CTD Gene-Chemical Interactions
Set type: chemical
Association: gene-chemical associations by manual literature curation
Measurement: association by literature curation
A heme is any tetrapyrrolic chelate of iron. (Chemical Entities of Biological Interest Ontology, CHEBI_30413)
Link: http://ctdbase.org/detail.go?type=chem&acc=D006418

Genes (23):
- ABCB6 (ATP binding cassette subfamily B member 6 (LAN blood group))
- ALAS1 (5'-aminolevulinate synthase 1)
- ALB (albumin)
- ATP7B (ATPase copper transporting beta)
- CCS (copper chaperone for superoxide dismutase)
- CPOX (coproporphyrinogen oxidase)
- CYB5A (cytochrome b5 type A)
- CYP3A4 (cytochrome P450 family 3 subfamily A member 4)
- DGCR8 (DGCR8 microprocessor complex subunit)
- F3 (coagulation factor III, tissue factor)
- HMOX1 (heme oxygenase 1)
- HPX (hemopexin)
- IFNG (interferon gamma)
- IL1B (interleukin 1 beta)
- MPO (myeloperoxidase)
- MT1A (metallothionein 1A)
- MTF1 (metal regulatory transcription factor 1)
- NGB (neuroglobin)
- NOS2 (nitric oxide synthase 2)
- POR (cytochrome p450 oxidoreductase)
- SLC46A1 (solute carrier family 46 member 1)
- TDO2 (tryptophan 2,3-dioxygenase)
- TNF (tumor necrosis factor)
